# GO0038036 sphingosine 1 phosphate receptor activity

Organism: Homo sapiens
Source: miEAA, miRWalk GO mature

microRNAs (2):
- hsa-miR-124-3p
- hsa-miR-17-5p
